Organism: Homo sapiens
Source: Probes & Drugs

Targets (4):
- GABRB3 (gamma-aminobutyric acid type A receptor subunit beta3): agonist
- KDR (kinase insert domain receptor): biochemical pActivity 4.63
- MAPT (microtubule associated protein tau): biochemical pActivity 4.55
- PDE4A (phosphodiesterase 4A): biochemical pActivity 4.55

Compound: PIPERAZINE
